Organism: Homo sapiens
Source: UniBind robust binding sites (part 4 of 5)
Method: ChIP-seq peaks with a well-placed motif match, within 1000 bases of a transcription start site; from most of the collection's experiments

Genes with a site, most supported first, continued:
KRT42P, GAST, KLHL11, ACLY, ODAD4, CNP, DHX58, KAT2A, HSPB9, HCRT, GHDC, RNU7-97P, ATP6V0A1, HSD17B1-AS1, MLX, PLEKHH3, CNTNAP1, CCR10, EZH1, WNK4, PSME3, AARSD1, RPL27, VAT1, RND2,
RNU6-1137P, MIR2117HG, MIR2117, MEOX1, MPP2, LOC124904152, TMUB2, ATXN7L3, MIR6782, SLC4A1, RUNDC3A, RNU6-453P, AC003043.1, GRN, ADAM11, GFAP, KIF18B, ENSG00000267334, C1QL1, ENSG00000289024, DCAKD, NMT1, ACBD4, FMNL1-AS1, ENSG00000233483,
ARHGAP27, ENSG00000291175, LINC02210, LINC02210-CRHR1, MAPT, ENSG00000264589, MAPT-IT1, GOSR2, ENSG00000261886, ENSG00000262633, ENSG00000262879, AC002558.2, TBKBP1, TBX21, LRRC46, MRPL10, SCRN2, SP6, AC018521.6, PNPO, ENSG00000234494, ENSG00000263798, PRR15L, NFE2L1-DT, AC004477.3,
MIR1203, MIR10A, HOXB9, HOXB-AS4, ATP5MC1, RNU6-826P, AC091180.4, PHB1, ENSG00000279036, MIR6165, SLC35B1, AC015795.1, TAC4, AC027801.3, PDK2, AC002401.4, ENSG00000250282, SAMD14, AC015909.3, H1-9P, XYLT2, ENSG00000279792, CHAD, SPATA20, MIR8059,
WFIKKN2, TOB1, TOB1-AS1, AC005920.1, AC005920.3, NME1-NME2, NME1, MBTD1, UTP18, CA10, HLF, TRIM25, AC015912.3, RNF126P1, ENSG00000279555, MSI2-AS1, AC015845.2, CUEDC1, ENSG00000264914, AC015813.4, ENSG00000285930, OR4D2, TSPOAP1-AS1, MIR4736, SUPT4H1,
RNF43, ENSG00000285897, ENSG00000290039, RAD51C, TEX14, IGBP1C, TRIM37, LOC124904039, YPEL2, DHX40, AC025048.1, USP32, PPM1D, RN7SL606P, ENSG00000267280, INTS2, ENSG00000289293, METTL2A, MRC2, LOC107985020, AC005821.2, ENSG00000272164, AC005828.4, KCNH6, CCDC47,
SMARCD2, SNORD104, SNHG25, SNORA50C, ENSG00000281311, POLG2, SMURF2, ARHGAP27P1-BPTFP1-KPNA2P3, MIR6080, LRRC37A3, CEP112, AC006947.1, HELZ, ENSG00000266473, AC007448.5, ENSG00000279361, NOL11, BPTF, ENSG00000237854, LOC124904048, ENSG00000291214, AMZ2, AC005332.4, ENSG00000290793, MIR635,
ABCA5, ENSG00000228639, ENSG00000288605, SSTR2, ENSG00000264860, ENSG00000265469, VCF1, MTNAP1, AC100786.2, DNAI2, BTBD17, RNA5SP448, GRIN2C, OTOP2, USH1G, KCTD2, RNU6-362P, ENSG00000239607, ATP5PD, SLC16A5, ENSG00000279035, ENSG00000265342, CASKIN2, TSEN54, ERLN,
RECQL5, SAP30BP, UNK, MIR4738, AC087289.1, UNC13D, WBP2, AC087289.5, TRIM47, EVPL, SRP68, ZACN, MIR6868, EXOC7, FOXJ1, RNF157-AS1, RNF157, PRCD, CYGB, AC015802.5, SNORD1B, SNORD1A, AC015802.1, LOC122455342, LOC105274304,
MXRA7, ENSG00000267168, MFSD11, SRSF2, MIR636, RNU6-97P, AC016168.4, LOC105371899, ENSG00000280122, SEC14L1, SNHG20, SCARNA16, MIR6516, SEPTIN9-DT, LOC112268198, AC111170.1, AC021683.6, TNRC6C, TMC6, TMC8, IL40, ENSG00000267624, TMEM235, ENSG00000279886, RN7SL454P,
CYTH1, LGALS3BP, C1QTNF1, C1QTNF1-AS1, AC233701.1, CBX2, CBX8, AC100791.2, AC100791.3, AC116025.2, SLC26A11, SGSH, ENDOV, RNF213-AS1, ENSG00000290024, AC127496.6, BAIAP2, BAIAP2-DT, MIR1250, PVALEF, AC027601.4, SLC38A10, ENSG00000289913, BAHCC1, FSCN2,
NPLOC4, PDE6G, AC139530.1, ENSG00000262660, MRPL12, SLC25A10, GCGR, PPP1R27, ENSG00000262831, P4HB, AC145207.2, ARHGDIA, ANAPC11, ALYREF, NPB, PCYT2, PYCR1, NOTUM, ASPSCR1, LRRC45, CENPX, DCXR, DCXR-DT, DUS1L, FASN,
AC129510.1, AC129510.2, AC132872.3, ENSG00000280407, AC132872.1, LINC01970, CD7, SECTM1, TEX19, UTS2R, AC132938.1, NARF, NARF-AS2, WDR45B, FN3KRP, ENSG00000263063, FN3K, AC024361.3, AC068014.1, ZNF750, AC087222.1, QTGAL, ENSG00000288807, ENSG00000262898, MIR8078,
ROCK1P1, CLUL1, TYMS, ENSG00000176912, AP001178.1, ENSG00000265179, LOC105371956, MYL12A, AP005329.3, MYL12B, MYL12-AS1, DLGAP1-AS6, DLGAP1-AS3, ARHGAP28, ENSG00000266441, RAB12, TWSG1-DT, PPP4R1, ENSG00000263627, VAPA, CHMP1B, ENSG00000267165, AP005137.2, ENSG00000266955, PPIAP56,
AP005264.1, CEP76, PSMG2, AP005482.2, ENSG00000267656, RNMT, MIMS1, MC5R, AC015878.2, GATA6, UBE2CP2, RBBP8, AC090912.1, MIR4741, AC011731.1, SLC35D4, RPS10P27, LAMA3, OSBPL1A, SS18, TAF4B, KCTD1, AC090206.1, CHST9, CDH2-AS1,
ENSG00000265888, DSG2, AC021549.1, ENSG00000228835, ZSCAN30, ZNF271P, AC011815.1, AC116447.1, TPGS2, KIAA1328, CELF4, ENSG00000280365, SIGLEC15, PSTPIP2, ARK2N, AC018931.1, ENSG00000267587, IER3IP1, ENSG00000267228, ENSG00000278983, AC044840.1, C18orf32, AC100778.3, MIR1539, SNORD58A,
RPL17-C18orf32, SNORD58B, ACAA2, SCARNA17, ENSG00000252139, ENSG00000267322, CXXC1, MAPK4, SMAD4, ENSG00000289868, ENSG00000242945, SNORA37, RAB27B, CCDC68, ENSG00000267402, WDR7, TXNL1, FECH, MALT1, MALT1-AS1, AC040963.1, RPLP0P12, PMAIP1, RNF152, TNFRSF11A,
ZCCHC2, KDSR, KDSR-DT, ENSG00000289724, ENSG00000264699, TMX3, RTTN, NETO1, CNDP2, AC015819.2, ENSG00000287295, AC009716.1, ENSG00000266256, AC027575.2, ZNF236, ZNF236-DT, ENSG00000266844, ENSG00000286186, CTDP1, CTDP1-DT, AC068473.5, KCNG2, AC114341.2, AC139100.1, PARD6G,
C2CD4C, MADCAM1, TPGS1, ENSG00000266933, BSG, ENSG00000267751, HCN2, ENSG00000267036, POLRMT, FSTL3, PALM, MISP, PTBP1, MIR4745, MIR3187, PLPPR3, R3HDM4, AC005379.1, GRIN3B, AC004528.1, TMEM259, RNU6-2, ABCA7, GPX4, ENSG00000290166,
STK11, CBARP, ENSG00000267778, ATP5F1D, MIDN, CIRBP-AS1, FAM174C, ENSG00000267317, PCSK4, PLK5, ADAMTSL5, ENSG00000279009, MBD3, UQCR11, ENSG00000267059, RNU6-1223P, AC005256.1, ONECUT3, ATP8B3, ENSG00000267125, AC012615.4, KLF16, ABHD17A, CSNK1G2, CSNK1G2-AS1,
ENSG00000267180, IZUMO4, MOB3A, DOT1L-AS1, PLEKHJ1, MIR6789, SF3A2, MIR4321, LINGO3, TIMM13, RNU6-993P, ENSG00000105694, AC092068.2, AC006538.3, AC006538.1, SLC39A3, ENSG00000267001, ZNF57, AC119403.1, ZNF77, TLE6, TLE2, AC005262.2, GNA15, GNA15-DT,
S1PR4, ENSG00000289471, FZR1, ENSG00000252408, TEKTIP1, ENSG00000267436, CACTIN, MATK, ENSG00000289254, MIR637, DAPK3, AC016586.1, ZBTB7A, TMIGD2, AC104521.1, MPND, ENSG00000280239, SEMA6B, TIPE1, DPP9, TICAM1, ENSG00000267484, PLIN3, UHRF1, LOC105372253,
HSD11B1L, CATSPERD, LONP1, PRR22, DUS3L, FUT3, RFX2-AS1, ACSBG2, CLPP, AC011491.3, PSPN, TUBB4A, AC008760.2, TRIP10, PEX11G, SAXO5, ENSG00000267952, ZNF358, PCP2, ENSG00000269711, TRAPPC5, FCER2, AC010336.3, SNAPC2, AC010336.2,
ELAVL1, ENSG00000289255, AC022146.2, RAB11B, RAB11B-AS1, ENSG00000283108, ZNF426, ZNF426-DT, ZNF121, ZNF561, ZNF561-AS1, ZNF562, ENSG00000196605, COL5A3, SHFL, AC020931.1, S1PR2, MRPL4, AC011511.3, ICAM4, ICAM4-AS1, ICAM5, ENSG00000267303, PDE4A, AC011461.1,
S1PR5, MIR1238, RNU7-140P, KRI1, CDKN2D, AP1M2, SLC44A2, ILF3, KANK2, ENSG00000267082, ENSG00000279807, AC011472.3, RAB3D, CCDC159, TMEM205, EPOR, ELOF1, ACP5, ZNF491, AC008543.5, ENSG00000257355, ZNF878, ZNF20, ZNF44, RPL10P16,
ENSG00000269242, MAN2B1, AC018761.4, AC010422.2, GNG14, GET3, BEST2, HOOK2, RTBDN, DNASE2, AC020934.2, FARSA, CALR, GADD45GIP1, DAND5, AC005546.1, ENSG00000267512, MRI1, ENSG00000267582, MIR27A, MIR23A, MIR24-2, NANOS3, RLN3, IL27RA,
AC022098.2, ADGRE5, PTGER1, ENSG00000224543, NDUFB7, ADGRE2, SLC1A6, MIR6795, BRD4, LOC124904643, ENSG00000270802, WIZ, MIR1470, CYP4F3, OR10H1, CYP4F36P, TPM4, ENSG00000279198, AC008894.1, HSH2D, AP1M1, AC020911.3, ENSG00000289333, EPS15L1, ENSG00000289330,
SLC35E1, LOC105372295, ENSG00000279748, AC008764.7, AC024075.2, SMIM7, ENSG00000268790, AC020908.1, HAUS8, ENSG00000269095, ANKLE1, ABHD8, MRPL34, BST2, BISPR, MVB12A, AC010319.5, PGLS-DT, UNC13A, B3GNT3, INSL3, SNORA68, ENSG00000273654, IL12RB1, ENSG00000269145,
PIK3R2, ENSG00000268173, CIST1, IQCN, JUND, MIR3188, RN7SL513P, GDF15, MIR3189, LRRC25, AC010335.1, ELL, ENSG00000268983, CERS1, ENSG00000268193, SLC25A42, GATAD2A, CILP2, LPAR2, ZNF101, ZNF626, ENSG00000269110, LINC00664, ENSG00000269837, ENSG00000275201,
ZNF254, AC092279.1, LOC105372348, UQCRFS1, UQCRFS1-DT, PLEKHF1, AC008798.3, URI1, PDCD5, ANKRD27, RN7SKP22, CEP89, FAAP24, ENSG00000267611, WDR88, AC008738.1, CHST8, GARRE1, AC010504.1, GPI, SCGB2B2, ENSG00000279329, ZNF181, AC020910.5, ZNF792,
HPN, LOC124904701, MIR6887, FXYD1, ENSG00000279619, FAM187B2P, USF2, MAG, FFAR1, LINC01531, AC002511.1, FFAR2, DMKN, TMEM147, TMEM147-AS1, LINC01766, HAUS5, HAUS5-DT, UPK1A, NPHS1, NFKBID, HCST, SDHAF1, CLIP3, WDR62,
THAP8, ENSG00000280023, ZNF566, ZNF566-AS1, ZNF461, RPL31P61, ZNF568, LINC01535, ZNF875, ZNF527, ZNF570, ZNF569, AC022148.1, ZNF571-AS1, ZNF607, ENSG00000267552, ZNF573, ENSG00000267422, AC011479.3, AC011479.2, RN7SL663P, DPF1, PPP1R14A, C19orf33, YIF1B,
CATSPERG, PSMD8, AC005789.1, RYR1, MAP4K1, EIF3K, AC022144.1, AC008982.2, HNRNPL, RINL, CCER2, SARS2, ENSG00000269547, IFNL1, LRFN1, PAF1, MED29, ENSG00000288919, ZFP36, SUPT5H, EID2B, AC011500.3, EID2, ZNF546, CCNP,
AC118344.1, NUMBL, COQ8B, CYP2T1P, AXL, HNRNPUL1, RN7SL34P, TGFB1, TMEM91, ENSG00000255730, B3GNT8, DMAC2, MIR6797, ARHGEF1, POU2F2, ENSG00000254887, MIR4323, CIC, PRR19, MIR8077, ENSG00000213904, RNU4-60P, CD177, AC005392.3, LYPD3,
XRCC1, PINLYP, ENSG00000268361, ZNF428, PLAUR, ZNF283, AC006213.7, ZNF45, CEACAM22P, IGSF23, MIR4531, CBLC, BCAM, ENSG00000267282, APOE, RELB, CLASRP, PPP1R37, ENSG00000267348, CKM, ENSG00000242675, ERCC2, PPP1R13L, POLR1G, FOSB,
PPM1N, OPA3, GIPR, MIR642A, MIR642B, ENSG00000279407, FBXO46, SIX5, DMPK, DMWD, FOXA3, MYPOP, CCDC61, IGFL4, IGFL3, LOC105372424, HIF3A, ENSG00000269151, PNMA8A, PNMA8B, CALM3, PTGIR, PRKD2, ENSG00000269014, AP2S1,
NPAS1, ZC3H4, MIR3190, MIR3191, SLC8A2, BICRA, PLA2G4C, LIG1, ZSWIM9, AC011466.1, CARD8, CARD8-AS1, SYNGR4, KCNJ14, SULT2B1, SACK1E, SPHK2, SEC1P, MAMSTR, FGF21, HSD17B14, AC026803.1, DHDH, RUVBL2, NTF4,
TRPM4, TEAD2, KASH5, LOC101928295, SLC17A7, PIH1D1, ALDH16A1, FLT3LG, ENSG00000273189, SNORD33, SNORD35A, SNORD32A, SNORD34, MIR150, COX6CP7, PRRG2, NOSIP, BCL2L12, IRF3, ADM5, CPT1C, FUZ, MED25, AC018766.1, MIR4750,
ENSG00000287001, NR1H2, SYT3, SHANK1, SMIM47, C19orf48P, SNORD88A, SNORD88B, SNORD88C, KLK1, KLK15, KLK6, AC011483.1, KLK7, KLK11, CTU1, ENSG00000269388, LINC01530, SPACA6, MIRLET7E, MIR99B, MIR125A, SPACA6-AS1, HAS1, ZNF613,
ZNF350-AS1, ZNF480, ZNF610, ZNF808, ENSG00000242255, ZNF321P, ZNF702P, ZNF813, ZNF331, MYADM, NDUFA3, OSCAR, TMC4, TSEN34, TTYH1, TNNT1, TNNI3, LOC124904795, PTPRH, AC010327.5, AC010327.7, COX6B2, RPL28, MIR6805, SHISA7,
ENSG00000279063, NAT14, SBK2, FIZ1, CCDC106, AC008735.1, ENSG00000267689, ZNF444, GALP, ZNF582, ZNF582-DT, ZNF667-AS1, ZNF667, SMIM17, ZNF835, PEG3, ZNF805, ZNF17, ZNF549, ZNF416, ZIK1, ZNF671, ZNF776, ENSG00000270804, ZNF814,
ZNF418, ZNF606, ZNF606-AS1, ZNF544, ENSG00000283515, ERVK3-1, ENSG00000279611, ZNF837, RNF225, ENSG00000232098, ZNF584, ZNF324B, ZNF324, RNU6-1337P, SLC27A5, ZBTB45, CHMP2A, UBE2M, MZF1, RPL23AP79, LINC01115, SNTG2, AC144450.1, PXDN, ENSG00000288786,
TRAPPC12, RPS7, LOC124907726, RSAD2, CMPK2, RNF144A, ENSG00000236008, AC093904.4, AC093904.1, YWHAQ, AC082651.4, ENSG00000243491, AC104794.5, LOC124900536, RRM2, PDIA6, FLJ33534, CIMIP5, SLC66A3, E2F6, ENSG00000239899, LPIN1, AC012456.2, MIR4262, MIR3681HG,
TRIB2, LRATD1, MYCNUT, RN7SL104P, CYRIA, VSNL1, KCNS3, LINC00954, WDR35, WDR35-DT, MATN3, PUM2, RHOB, ENSG00000290108, AC012506.3, SF3B6, FAM228B, AC008073.1, NCOA1, ADCY3, DNAJC27, DNAJC27-AS1, DNMT3A, ENSG00000217643, ASXL2,
KIF3C, SELENOI, ADGRF3, MAPRE3, TMEM214, AGBL5, AGBL5-AS1, SLC30A3, MPV17, EIF2B4, SNX17, ENSG00000213453, PPM1G, IFT172, ZNF512, ENSG00000259080, CCDC121, GPN1, MRPL33, BABAM2, RBKS, TRMT61B, ALK, GALNT14, RASGRP3,
FEZ2, EIF2AK2, SULT6B1, CEBPZOS, PIRAT1, AC016995.1, LINC02613, ENSG00000271443, ENSG00000225900, AC009413.2, RNU4-63P, EML4, EML4-AS1, COX7A2L, MTA3, HAAO, ENSG00000288886, LOC107985876, AC010883.3, LINC01126, PPM1B, ENSG00000273106, ENSG00000285542, SIX3, SIX3-AS1,
AC093702.1, AC073283.1, MSH6, ENSG00000235369, LHCGR, ENSG00000279956, ERLEC1, ENSG00000115239, SPTBN1, MTIF2, PRORSD1P, CFAP36, PPP4R3B, PNPT1, VRK2, AC068193.1, PUS10, PEX13, ENSG00000212978, DEMA1, USP34, USP34-DT, CCT4, EHBP1-AS1, OTX1,
ENSG00000233716, ENSG00000270354, AC012368.1, ENSG00000288932, ENSG00000290118, MIR4434, SERTAD2, RN7SL341P, LINC02576, SPRED2, LINC01829, CNRIP1, PCBP1-AS1, LINC01816, C2orf42, MIR1285-2, ENSG00000231414, TGFA, ENSG00000235035, FIGLA, LINC01143, ANKRD53, MPHOSPH10, PAIP2B, ENSG00000289327,
SPR, AC012366.1, SFXN5, ACTG2, MOB1A, ENSG00000279201, MTHFD2, AC073263.2, ENSG00000234521, C2orf81, AC005041.4, WDR54, ENSG00000159239, INO80B, INO80B-WBP1, LBX2, TACR1, AC007099.2, LINC01815, ENSG00000276362, TMSB10, TCF7L1, USP39, C2orf68, SFTPB,
MRPL35, KDM3A, RNF103, RMND5A, RNF103-CHMP3, CD8A, MIR4780, RPIA, ENSG00000287362, KCNIP3, LINC03052, ENSG00000291126, ASTL, NEURL3, LMAN2L, ANKRD36, ZAP70, TMEM131, UNC50, COA5, EIF5B, ENSG00000238029, NPAS2, ENSG00000289077, RNF149,
MIR5696, LOC107985789, ENSG00000281162, IL18R1, AC007278.2, SLC67A2, TMEM182, POU3F3, LINC01159, MRPS9, MRPS9-AS2, MRPS9-AS1, ROSSALIND, FHL2, NCK2, SLC5A7, GMCL1P2, GCC2-AS1, RANBP2, MIR4266, ENSG00000230603, MALL, BUB1, LOC105373554, ACOXL,
ACOXL-AS1, BCL2L11, AC017002.6, ZC3H6, TTL, CHCHD5, SLC20A1, ENSG00000237753, LOC124907871, IL1B, IL38, IL1RN, PSD4, PAX8-AS1, PAX8, DPP10, DPP10-AS1, DDX18, HTR5BP, ENSG00000290590, SCTR, EPB41L5, RALB, TSN, LINC01823,
RNU7-182P, MYO7B, RNY4P7, POLR2D, AMMECR1L, UGGT1, ENSG00000289982, ENSG00000229173, RPL14P6, RAB6C, RAB6C-AS1, MED15P5, PTPN18, RAB6D, AC073869.5, CDRT15P3, ENSG00000230992, GPR39, ENSG00000228721, NCKAP5, MGAT5, ENSG00000289534, DARS1, DARS1-AS1, SPOPL,
ENSG00000228043, QTMAN-AS1, ZEB2, RNU6-692P, LOC124900532, RND3, GALNT13, KCNJ3, AC061961.1, GPD2, PKP4, CCDC148, AC005042.2, TANC1, BAZ2B-AS1, MARCHF7, AC009961.1, LY75, LY75-CD302, ITGB6, PSMD14-DT, DPP4, ENSG00000230918, KCNH7, SLC38A11,
ENSG00000254552, CERS6, AC007556.1, ENSG00000231550, METTL5, MYO3B, LINC01124, GAD1, AC007405.2, AC007405.4, TLK1, DYNC1I2, SLC25A12, ENSG00000288958, DLX2, DLX2-DT, ENSG00000232555, AC104088.3, LOC105373742, PDK1, ENSG00000225205, ENSG00000213148, AC106900.1, AC010894.3, HOXD9,
ENSG00000237380, AC009336.1, RPSAP25, ENSG00000213069, ENSG00000225808, RBM45, ENSG00000234595, NCKAP1, ZC3H15, ASNSD1, ASDURF, ENSG00000286165, OSGEPL1, OSGEPL1-AS1, PMS1, ORMDL1, HIBCH, INPP1, AC006460.1, AC005540.1, GLS, STAT1, STAT4, CAVIN2, ENSG00000233766,
AC104823.1, DNAH7, HSPD1, SATB2, TYW5, MAIP1, RNY4P34, ENSG00000291279, RNU6-31P, RNA5SP115, CLK1, NIF3L1, PPIL3, CFLAR-AS1, CASP10, ENSG00000289698, TMEM237, AC007279.2, MPP4, ALS2, NOP58, SNORD70, RN7SL753P, FAM117B, ICA1L,
CYP20A1, ENSG00000289294, ABI2, AC080075.1, FAM237A, AC008269.1, ENSG00000237892, KLF7, IDH1, IDH1-AS1, MAP2, RPE, LANCL1, AC108066.2, LINC00607, MREG, PECR, TMEM169, XRCC5, MARCHF4, IGFBP5, ENSG00000233143, DIRC3, MIR6809, TNS1,
CXCR2, GPBAR1, AAMP, TMBIM1, CATIP, CTDSP1, VIL1, RN7SKP38, RNF25, WNT10A, LINC01494, IHH, NHEJ1, ZFAND2B, DNAJB2, AC114803.1, DES, AC053503.4, ENSG00000280323, SPEG, INHA, OBSL1, STK11IP, LOC105373888, ENSG00000231802,
EPHA4, FARSB, KCNE4, RHBDD1, ENSG00000290086, SCYGR1, SCYGR6, CCL20, DAW1, ENSG00000183514, LOC124907995, TRIP12, FBXO36, RNU6-1027P, SLC16A14, SP140L, C2orf72, AC017104.1, B3GNT7, AC017104.3, NUCLEOLIN, RN7SL499P, ENSG00000277986, COPS7B, AC019130.1,
ENSG00000230122, ECEL1, ENSG00000237126, NGEF, ATG16L1, USP40, ENSG00000279218, AC097713.1, ENSG00000280744, SH3BP4, AC064874.1, LOC105373953, AC112721.2, MLPH, ENSG00000289261, RAB17, RAB17-DT, RAMP1, KLHL30, ERFE, LINC02610, AC012485.1, IFT54, ASB1, AC016999.1,
ENSG00000274346, HDAC4-AS1, NDUFA10, COPS9, AC124861.1, GPC1, MIR149, GPC1-AS1, GPR35, MAB21L4, MTERF4, ENSG00000289253, HDLBP, SEPTIN2, STK25, ENSG00000289555, ATG4B, THAP4, ENSG00000235351, D2HGDH, GAL3ST2, LINC03100, ENSG00000291147, NRSN2-AS1, SOX12,
RBCK1, TBC1D20, CSNK2A1, SRXN1, SLC52A3, TMEM74B, ENSG00000274269, SDCBP2, ENSG00000280162, NSFL1C, LOC100289473, ENSG00000226644, ENSG00000286022, AL121899.4, ZNF343, NOP56, MIR1292, SNORD86, SNORD57, SNORD56, SNORA51, IDH3B, ENSG00000228293, PTPRA, MRPS26,
UBOX5, ENSG00000289183, SLC4A11, AL031670.1, AL121890.4, TMEM230, PCNA, CDS2, ENSG00000225640, GPCPD1, TRMT6, MCM8, ENSG00000286235, FERMT1, MKKS, MIR6870, JAG1, AL050403.2, ENSG00000224961, ENSG00000230990, ENSG00000271298, DSTN, ENSG00000202260, LOC100286962, SNX5,
MGME1, KAT14, PET117, SLC24A3, AL136090.1, ENSG00000232675, INSM1, LINC00237, LOC284788, FOXA2, SSTR4, NXT1, ENSG00000234832, LINC01431, NAPB, CSTL1, AL109954.2, CST9LP2, ENSG00000232200, SYNDIG1, LOC284798, AL035252.3, PYGB, ENSG00000236542, ZNF337,
ENSG00000226465, FRG1BP, ENSG00000277112, ENSG00000290900, ENSG00000289875, MIR3193, ABALON, MYLK2, FOXS1, TTLL9, XKR7, ENSG00000226239, TSPY26P, POFUT1, PLAGL2, AL121583.1, ENSG00000286311, NOL4L-DT, COMMD7, ENSG00000285382, DNMT3B, RPL12P3, CDK5RAP1, ENSG00000288878, E2F1,
PXMP4, ZNF341, LOC124904890, CHMP4B, ZNF341-AS1, AL031668.1, MAP1LC3A, PIGU, TP53INP2, MYH7B, GSS, EDEM2, ENSG00000279253, MMP24OS, ENSG00000261582, ENSG00000235214, EIF6, SACK1C, SPAG4, CPNE1, RBM12, PHF20, RNU6-937P, CNBD2, AL035420.1,
NORAD, DLGAP4, MROH8, RPN2, SRC, BLCAP, LOC100287792, TGM2, ENSG00000285144, LOC149684, AL391095.3, SNHG17, SNORA71A, SNORA71D, RALGAPB, SLC32A1, PPP1R16B, SACK1D, MIR6871, RNU6-1251P, RN7SL443P, OSER1, OSER1-DT, GDAP1L1, MIR3646,
PKIG, AL118522.1, WFDC5, PIGT, WFDC2, RNU6ATAC38P, DNTTIP1, WFDC3, TNNC2, SNX21, ACOT8, ZSWIM3, SPATA25, PCIF1, ENSG00000235525, MMP9, SLC12A5, SLC12A5-AS1, ELMO2, AL133520.1, EYA2, LOC101927377, ENSG00000289329, RPL35AP, AL354813.1,
AL035106.1, ARFGEF2, ENSG00000226284, STAU1, DDX27, KCNB1, PTGIS, B4GALT5, RNF114, UBE2V1, LINC01273, CEBPB-AS1, LINC01270, LINC01271, PTPN1, MIR645, RIPOR3-AS1, ENSG00000230043, ADNP, ADNP-AS1, DPM1, RPL36P1, ZNF217, ENSG00000236352, BCAS1,
CYP24A1, PFDN4, TFAP2C, RAE1, ENSG00000124097, ZBP1, VAPB, APCDD1L, APCDD1L-DT, LINC01711, GNAS-AS1, ENSG00000276722, ENSG00000276859, ENSG00000274491, ENSG00000275069, ENSG00000225806, SYCP2, FAM217B, PPP1R3D, CDH4-AS1, ADRM1, AL354836.1, MIR4758, LAMA5-AS1, LAMA5,
ENSG00000275437, CABLES2, ENSG00000273812, ENSG00000289634, ENSG00000277496, SLCO4A1-AS1, NTSR1, OGFR, OGFR-AS1, ENSG00000272259, AL096828.6, AL096828.2, MIR124-3, ARFGAP1, COL20A1, CHRNA4, EEF1A2, LOC105372725, PTK6, AL121829.2, FNDC11, LIME1, ZBTB46, ENSG00000279610, ENSG00000268858,
DNAJC5, UCKL1, UCKL1-AS1, PRPF6, C20orf204, TCEA2, PCMTD2, ENSG00000224860, HSPA13, ENSG00000235609, ENSG00000288536, C21orf91, MIR155, AP001596.1, USP16, AF129075.2, CCT8, MAP3K7CL, ENSG00000156273, GRIK1, MRAP, MRAP-AS1, ENSG00000229007, SYNJ1, PAXBP1-AS1,
ENSG00000223799, IL10RB, CRYZL1, ITSN1, ATP5PO, LOC124905013, KCNE1, LINC01426, SETD4, ENSG00000236677, CBR1, ENSG00000289001, ENSG00000230212, CBR3, ATP5MFP1, ENSG00000223741, SIM2, HLCS-AS1, AP001432.1, DYRK1A, AP001437.1, KCNJ6, KCNJ15, ERG, ENSG00000205622,
ENSG00000288266, ENSG00000235888, PSMG1, ENSG00000232608, BRWD1, ENSG00000255568, HMGN1, GET1, GET1-SH3BGR, B3GALT5, PCP4, BACE2, MIR3197, MX2, MX1, LINC00112, LINC00479, MIR6814, RIPK4, ENSG00000289513, AP001619.1, PRDM15, UMODL1, UMODL1-AS1, PDE9A,
AP001046.1, LINC01679, MIR6070, PDXK, TMEM97P1, RRP1, AATBC, ENSG00000289546, RNU6-859P, ENSG00000288593, TRAPPC10, AIRE, PFKL, AP001062.3, ENSG00000274225, KRTAP12-4, TSPEAR, UBE2G2, ENSG00000236519, PTTG1IP, ENSG00000289009, ITGB2, AL844908.2, AP001505.1, LINC00163,
LINC00165, LOC124905040, ENSG00000288842, BX322557.1, ENSG00000289448, ENSG00000273796, COL18A1-AS2, SLC19A1, PCBP3, LOC101928796, LSS, MCM3AP-AS1, DIP2A, RNU6-396P, ENSG00000289511, TMEM121B, CECR3, ENSG00000093100, MIR648, AC016027.3, AC016027.1, TUBA8, DGCR11, AC004471.2, ENSG00000260924,
ENSG00000251940, ENSG00000287146, UFD1, CDC45, CLDN5, ENSG00000281548, TBX1, TXNRD2, ENSG00000289946, ENSG00000236540, AC006547.3, AC006547.2, RANBP1, TRMT2A, ZDHHC8, MIR1286, DGCR6L, AC007663.3, ZNF74, CCDC74BP1, CRKL, AIFM3, ENSG00000285314, AC002472.1, YDJC,
MIR301B, MIR130B, PPIL2, ENSG00000289564, ENSG00000224086, ENSG00000233720, IGLV11-55, IGLV9-49, IGLV1-47, GNAZ, RAB36, BCR, BCRP8, AP000345.2, MMP11, DERL3, SUSD2, ADORA2A, UPB1, ADORA2A-AS1, SGSM1, LHFPL7, AL022323.5, KIAA1671-AS1, LRP5L,
HPS4, SRRD, TPST2, ENSG00000226912, MIATNB, ENSG00000289489, PITPNB, TTC28-AS1, MIR3199-1, ENSG00000277460, MIR3199-2, ENSG00000276675, HSCB, CHEK2, XBP1, Z93930.2, ZNRF3, ZNRF3-AS1, KREMEN1, GAS2L1, NIPSNAP1, CABP7, CABP7-DT, AC003681.1, TBC1D10A,
SF3A1, CCDC157, RNF215, ENSG00000225774, PES1, TCN2, SLC35E4, DUSP18, SMTN, AC005005.3, INPP5J, RNF185, MIR3928, LIMK2, PIK3IP1, ENSG00000228839, AL096701.3, EIF4ENIF1, AL096701.4, MIR7109, SLC5A1, ENSG00000236054, LARGE1, HMOX1, MCM5,
APOL3, MIR6819, Z82215.1, MYH9, CACNG2, ENSG00000234688, IFT27, IL2RB, C1QTNF6, ENSG00000272694, ELFN2, AL022315.1, PDXP-DT, PDXP, TRIOBP, GCAT, GALR3, AL031587.2, BAIAP2L2, MAFF, PLA2G6, TMEM184B-AS1, RN7SL704P, TMEM184B, CSNK1E,
ENSG00000286144, AL021707.8, AL021707.1, APOBEC3F, ENSG00000225720, LOC101927202, APOBEC3H, ENSG00000279833, AL031590.1, RPL3, SYNGR1, RPS19BP1, SACK1F, ENSG00000272834, ENSG00000289292, JTBP1, RNU6-379P, AL035658.1, ZC3H7B, TEF, CSDC2, LOC105373044, RNU6ATAC22P, ENSG00000184068, SHISA8,
TNFRSF13C, SEPTIN3, NAGA, Z99716.2, TCF20, ENSG00000182057, SERHL, RNU6-513P, POLDIP3, Z93241.1, RNU12, CYB5R3, ENSG00000226989, TSPO, Z82214.1, PARVB, AL033543.1, PARVG, ENSG00000279933, SHISAL1, PRR5, ARHGAP8, KIAA0930, SIRAL2, LOC107985535,
WNT7B, LOC730668, ENSG00000231711, ENSG00000182257, ENSG00000241990, ENSG00000197182, CDPF1, ENSG00000289858, GTSE1, GTSE1-DT, CELSR1, ENSG00000288754, LINC02925, GRAMD4, TAFA5, ENSG00000226954, Z98885.3, BRD1, AL117328.2, AL671710.1, PIM3, MIR6821, IL17REL, MOV10L1, TRABD,
AL022328.3, TRABD-AS1, MAPK12, CR559946.1, CR559946.2, DENND6B, PPP6R2, ADM2, U62317.2, SCO2, TYMP, CIMAP1B, ENSG00000273272, ENSG00000289947, KLHDC7B, CPT1B, ARSA, ENSG00000289244, AC000050.1, ENSG00000251322, TRNT1, LRRN1, MRPS10P2, LOC124906209, BHLHE40-AS1,
ARL8B, SRGAP3, THUMPD3, AC026191.1, SETD5, THUMPD3-AS1, CPNE9, OGG1, TADA3, ARPC4, ARPC4-TTLL3, TTLL3, AC022382.1, IL17RE, IL17RC, ENSG00000288550, PRRT3-AS1, TATDN2, ENSG00000289763, ENSG00000272410, SLC6A11, HRH1, LOC102723663, ATG7, RPL13AP27,
VGLL4, AC022001.2, PPARG, TSEN2, MKRN2OS, TMEM40, IQSEC1, LINC00620, WNT7A, ENSG00000268279, ENSG00000228242, XPC, LSM3, SLC6A6, RNU6-905P, AC090952.2, NR2C2, FGD5-AS1, RBSN, ENSG00000289750, SH3BP5, RNU6-454P, AC027129.1, HACL1, BTD,
AC090945.1, RFTN1, PLCL2, TBC1D5, LOC105376975, ENSG00000228956, RAB5A, EFHB, ENSG00000265028, TOP2B, NEK10, AC099535.2, CMC1, KLHL25P1, OSBPL10-AS1, ENSG00000223965, ZNF860, CMTM7, DYNC1LI1, TRIM71, ENSG00000223899, CRTAP, PDCD6IP, PDCD6IP-DT, ARPP21,
DCLK3, TRANK1, ENSG00000224080, PLCD1, SLC22A14, DLEC1P1, CSRNP1, AC092053.2, ZNF619, ZNF621, CTNNB1, ULK4, ENSG00000232354, SS18L2, SEC22C, ENSG00000289558, ZBTB47, ENSG00000230084, LOC124906232, HIGD1A, ENSG00000280571, ZNF662, ANO10, RNU6-367P, ZKSCAN7,
ENSG00000236869, AC098649.1, ENSG00000252410, LIMD1, LZTFL1, XCR1, CCR3, LINC02009, TMIE, PRSS50, CCDC12, ENSG00000236409, PTPN23, PTPN23-DT, SMARCC1, MIR1226, CAMP, ZNF589, SHISA5, PFKFB4, COL7A1, CELSR3, AC141002.1, IP6K2, ARIH2,
ARIH2OS, WDR6, USP19, LAMB2, GPX1, AMT, APEH, AMIGO3, GMPPB, MIR5193, CAMKV, MST1R, AC105935.1, ENSG00000207922, GNAT1, GNAI2, MIR5787, SEMA3B, ENSG00000232352, IFRD2, HYAL3, NAA80, RASSF1, RASSF1-AS1, ZMYND10,
LOC101928965, C3orf18, HEMK1, MANF, ENSG00000288988, GRM2, GPR62, PCBP4, ABHD14A-ACY1, ABHD14A, DUSP7, POC1A, ALAS1, TLR9, ENSG00000173366, PPM1M, TWF2, PHF7, BAP1, SEMA3G, NISCH, NT5DC2, UQCC5, GLT8D1, STIMATE,
STIMATE-MUSTN1, AC097015.1, SELENOK, ERC2-IT1, SPATA12, RPL19P2, ARF4, ENSG00000272146, DENND6A, DENND6A-DT, ENSG00000283511, DNASE1L3, PDHB, KCTD6, AC116036.2, FAM107A, PTPRG-AS1, SLC25A26, LRIG1, EOGT, ENSG00000244513, ARL6IP5, LMOD3, RN7SL418P, GPR27,
ENSG00000285708, LINC02018, ENSG00000241532, ENSG00000241622, ROBO2, ENSG00000213450, AC117462.1, GBE1, CHMP2B, ZNF654, LOC128031834, PROS1, ARL6, ENSG00000282527, RIOX2, AC026100.1, ST3GAL6, DCBLD2, AC091212.1, COL8A1, TFG, ABRAXAS1P1, ENSG00000232830, RPL32P7, ZBTB11,
ENSG00000242759, DUBR, CCDC54, ENSG00000240766, TMPRSS7, GTPBP8, AC074044.1, SPICE1, ENSG00000285943, SIDT1, USF3, ATP6V1A, NAA50, AC108693.2, AC128687.2, AC128687.3, ZBTB20-AS5, ZBTB20-AS4, AC092468.1, B4GALT4, PLA1A, COX17, CFAP91, ENSG00000285585, GSK3B-DT,
FBXO40, GOLGB1, ENSG00000288868, EAF2, IQCB1, SLC15A2, PARP15, PARP14, PDIA5, AC112503.1, KALRN, UMPS, ENSG00000288713, 7SK, ITGB5, SLC12A8, LOC105374312, ENSG00000284660, FAM86JP, LINC02614, AC092903.2, ENSG00000241439, LOC105374088, UROC1, CHST13

Transcription factor: SNAI2 (snail family transcriptional repressor 2)
